Organism: Candida albicans SC5314
Source: Gene Ontology annotations
Aspect: biological process
Evidence codes: IEA electronic annotation

Genes annotated directly: acts upstream of or within, IEA (4):
ENG1, ACF2, CAALFM_C114060WA, XOG1

GO term: mating projection tip cell wall disassembly
Any fungal-type cell wall disassembly that is involved in conjugation with cellular fusion, where the cell wall is locally disassembled to enable conjugation with cellular fusion.
Identifier: GO:1904541
Synonyms: fungal-type cell wall disassembly involved in conjugation with cellular fusion
Parent terms: is a fungal-type cell wall disassembly; part of conjugation with cellular fusion
